GLAND (part 1 of 4)
Homo sapiens, Enrichr library TISSUES Curated 2025

Set type: genes or proteins expressed in a tissue or cell type
Resource: https://tissues.jensenlab.org/Search

Genes (10032):
UBE2D2, RMND1, TDRKH, CERCAM, SPOUT1, SLC24A5, VSIR, POC1B-GALNT4, CYP4A11, ZGRF1, ATRN, NDUFB7, ACBD5, REM2, EFHD2, TTLL6, UMODL1, PSMA3, MCRIP1, CYB561A3, IARS1, VPS39, EXOSC6, ITGA7, SDC1,
ERGIC1, MFGE8, GPX3, UGT2B17, PSMD3, HNRNPF, TMEM217, AARS1, CHAD, VAMP4, ARHGAP23, SELENOT, CCDC159, EAF1, CLNS1A, NLRP2, CDY2B, SULT1E1, AKAP7, NUDCD2, LOXL3, ABI3, CABS1, SGCD, GRIPAP1,
SPTBN2, SP3, OR10AD1, WASF2, AKR1B10, TEX55, ERAP1, TPX2, SAMD9, PSMD9, SIK2, ESR2, TGFBI, WEE2, PLA2G1B, VAPA, CYP2C19, TSHZ3, TMEM9, TBATA, STAM, CYP8B1, ANAPC1, STK10, RET,
MCC, SNRPE, SPATA31F1, LMLN, IRS4, LARP4, CCS, USP40, POF1B, ATP6V1B1, UMOD, BCAP31, HNRNPR, MAPK12, ATP6V1A, PXT1, CHAC1, MCM8, GPRC5C, MCPH1, USP20, PSMF1, TP63, DSTYK, ANKS4B,
ARID4A, FUOM, ZC3H14, SLC22A8, MAGT1, GPT, PTGR1, DUSP4, PPP2R5D, BCL2L13, CCAR1, EIF6, THBS2, MED21, GIPR, GSTT2B, MAP3K7, KHDRBS1, ARMC10, PITPNA, TCAF1, PRKRIP1, TNFRSF6B, THBS3, REEP6,
PRUNE1, TAGAP, CNBP, ZRANB3, TBC1D3G, BBOF1, TMEM100, UQCRB, GP2, RAB3GAP1, ANO10, KDF1, DENND2D, PDXK, PDE5A, KIF13B, ALS2CL, ZNF414, CPM, TAF6L, RMI1, EPPIN-WFDC6, RPLP2, MEA1, SHPK,
TRIM56, BRS3, FOXJ3, CNPPD1, SECISBP2L, ANAPC4, TRERF1, ZNF451, PTPRZ1, GCSH, GRK4, IL4I1, PPCS, LZTS2, CNN3, FAM110B, CYP7B1, LGR4, RAB11FIP1, FDX2, MRPS15, RAB2B, TTYH3, CENPW, FAM170A,
ZNF436, AAMP, CSMD3, IYD, FNDC3A, COG5, COMMD4, ZKSCAN2, UNK, INSL3, SMN1, MMP1, ARHGEF28, AVPI1, KIF12, MTFP1, THPO, HNRNPA3, VWA5B1, DNAJB9, CUL9, CUL4A, VWF, TRAPPC8, CTDSPL,
WWP1, PTGES2, ZNF652, IL33, MFSD1, DENND2B, CMKLR1, ZNF726, ZNF700, SERPINA7, CCDC33, ZNF620, LZTS1, R3HDM2, HUWE1, SGF29, TKTL1, FMN1, EHMT1, CIB4, HEATR9, PES1, INHBC, PGA4, JPH2,
ZNF215, RPL19, MED6, TNRC6A, PCTP, ADAMTS5, PSMC3, LEFTY1, CTSB, MYL4, LMAN1, TBC1D10A, EXT2, CDC42EP3, SYCE1, NMNAT1, NMD3, MRC2, P4HA3, TM2D1, TSGA10, PAMR1, ASIC4, CSAG1, LRATD1,
COPA, CHEK1, TTC19, DGKZ, VASP, SLC12A4, GALNT10, SUMF1, GIGYF1, UBIAD1, DEFA1B, TMEM97, USB1, NSD2, EDEM1, LETM1, DNAL4, STRN4, GOLGA4, ZDHHC3, SS18L1, MTFMT, ULK3, NUDT21, PDIA6,
BANK1, ANAPC11, NCSTN, LEO1, RANGAP1, SHISA3, COMMD3, COA6, SLC25A45, HOXB7, SERBP1, CCNT2, PHLDB1, ARHGDIB, GBE1, RAPGEF3, EDARADD, DONSON, CTRB1, RXRA, ZNF514, ATRX, PLPPR3, EARS2, UBTD2,
LRRC69, SSX2IP, LMNB2, ZNF177, CLIC2, CABLES1, IRGQ, WSB1, PRPS2, SECTM1, NOD2, ZNF304, UTP14A, ALDH2, DYNC1I2, IGFALS, HSD17B8, SMNDC1, EHMT2, HECTD3, ESR1, GSG1, RBM4, LDLRAD3, TRIB3,
SYMPK, IL13RA1, NUTM1, AASS, AGFG1, MT1A, DHX40, ZNF490, TBL2, AFAP1, OSBPL5, LYZL1, BDH1, CCDC42, ITPKB, ALKBH3, SLC25A10, IQSEC2, PRSS22, PZP, SULT1C4, NSG1, RASIP1, NPTN, SULT2A1,
ZNF471, FOXP1, SHB, CEACAM19, GCNT2, SIRT6, SERGEF, RARS2, ATG16L1, GFRA3, FKBP3, FYB2, EMP1, RHOBTB1, NEGR1, MRPS11, GGA1, S100A9, SOHLH1, NPNT, DDX39B, POLM, CDK7, RAB17, TESMIN,
TJP3, SH3PXD2A, CDC42EP1, PFAS, KLKB1, SERTAD3, RHCG, ZNF200, A1CF, RPS19BP1, MXRA8, ATG4D, CLPX, MUC15, TKT, FBLN7, DECR1, RBP1, CALD1, CSRP1, SSB, CYP2R1, HMGCL, AGAP1, ATP2A2,
MAP3K20, RPS13, ZNF823, ZNF705A, GSTM2, SPATA1, TBX3, TMEM174, RNF113B, LYPD1, PNMA1, MYH10, NUP88, FABP1, ARL6IP4, GLDC, LRRC34, FBXL20, SMAP1, PABIR2, NFU1, SLC25A21, ALKBH5, GMPS, ZFPM2,
C4B, ATMIN, OR4D5, CATSPERE, APOBR, SAMHD1, ZNF396, ETFA, PCYOX1L, DYRK1B, AQP8, SAT2, CARD10, KDELR3, KIF2B, NSDHL, PCCB, PTHLH, ERO1A, TGIF2-RAB5IF, MYD88, NUDCD3, YOD1, GARIN3, ALDH3B2,
KIZ, ZBTB44, TLR8, ELOVL7, FOXA1, CYTH4, MOV10, SUCO, CRAMP1, LOXL2, SLC30A9, REPS1, LYSMD3, LY6E, TOP2B, ZNF454, PMCH, PREX1, TIMM8A, MEPCE, NDUFAF3, ZNF501, RABEPK, KCNK6, SPRED2,
SCGB1A1, GIMAP4, IRGC, PTGR2, MTMR3, ACAA2, RDH11, COA3, PPFIBP1, RERE, FBLN1, GSTA2, ZNF511, SMARCD2, RBMX2, FBN2, APOC1, ZNF641, DDX3X, FANCG, ATP11B, EDEM2, CSAG3, ST3GAL1, DHX35,
TGIF2LX, RARRES2, CYCS, UTRN, TC2N, IL22RA1, SELENOF, IFT22, PBXIP1, SLC66A2, FAM9B, BRSK1, ESCO2, OR4C13, FBXL22, PRRG4, CAPZA1, ACADS, ZNF343, ARMC9, MAP4, DHCR7, PLTP, JAKMIP3, FAM171B,
IPCEF1, JAG1, RNF138, TUBGCP6, PPP6R2, YAE1, DCAF5, RSPH6A, RGS3, ITPR2, SLC39A10, ITM2C, ZNF302, TSLP, BTN3A2, PCYT1A, TPT1, ASIC3, GDF7, ATP6V1B2, KLHL25, GNL1, SLC25A23, PSMB3, PTMA,
KNOP1, CSF1, CARD19, CTRB2, ATP2A3, CCDC18, KLHL10, XRCC5, PARP11, PDP2, TGFA, RBM25, AK4, STK17A, SLC71A2, IGFN1, TEX101, USP7, MMP19, BANP, ABCD2, COA7, ATP5MGL, SDSL, PSPC1,
GNPTG, SYDE2, THOC2, DCAF7, SIMC1, DNASE1, TBXA2R, POLR3E, MARK4, SPATA22, TCEA1, RPL7, ANHX, RAD51AP2, MADD, ALKBH6, CHSY3, PKMYT1, MIEF2, LSM11, MIMS2, HDGFL1, PTPN9, AVPR2, DDAH2,
LRIG1, HNRNPDL, LRAT, METTL2B, DUSP7, RNMT, NBPF3, ULK4, KCNJ11, ALKBH7, SLC17A2, MIER3, FOLR3, DCXR, TP53RK, DAPP1, AHSA1, TUBGCP2, RPS11, KPNA1, DNAJB11, NAA10, TELO2, MYO18A, GDI1,
TRIM38, COX6A1, FYB1, METTL3, GPAT2, ZNF439, APCDD1, TM2D2, LARP1, TACC2, ZNF841, CCL18, MAX, SKP1, PSMD5, ZNF44, TNPO3, SLC2A9, IL11, SPAM1, SCNN1A, DHX30, GZMB, EML3, CLEC4M,
GATAD2B, B3GNT7, ECM2, NBPF15, RPGRIP1L, SLC25A32, GRWD1, AGXT2, NSUN4, PARP15, ZCCHC7, BTBD1, PITX1, KIF1C, TRAK1, RGL3, GALT, RNF34, LYPLA1, SPIB, TRIM14, UBXN10, H3C7, DNASE2, UQCRFS1,
DDHD2, UMPS, TRIML1, SLMAP, PLVAP, GADL1, TBC1D14, NDUFA8, ZNF148, FOXK2, HGD, SMG5, PSMG3, PANK2, GRB10, AKR7A3, ADRA1D, PLEKHB2, DNAJC27, BZW1, CNOT7, RNASE7, ATXN2, SPTLC2, VBP1,
ATP5MG, CKAP4, MMP21, TLE1, TUBE1, KRT2, TRIM7, CALB1, CSTA, EIF2A, ANGPT4, DCAF13, RANBP9, NIBAN2, AFF2, KCNA3, SMIM14, NXPH3, DCAF11, RBBP6, ZFP42, ACP4, RAB42, PIWIL4, HDAC8,
KRTCAP2, DHX34, ALG13, USP33, LMO7, MFAP4, PSMA8, FUBP3, BDH2, MOCOS, ZNF254, DHH, LYZL2, OPALIN, SLC25A18, FFAR3, PROKR2, RAB3IP, CHID1, FLNA, NCOA4, CNOT12, SEMG1, ADAM2, ELMO3,
SEC14L3, TBC1D4, RNF111, PCMT1, CLPS, ZNF382, TTC7B, AQP12A, CCDC112, CAMK1, ZNF385D, H2BC4, NECTIN4, CLK3, MELK, SORL1, PLA2G7, GLRX, LMF1, SPATA31D3, FBXW9, ZNF639, ESPN, LOC112694756, AHNAK,
SLC38A5, EEF1E1, PRPS1L1, PTPRN, KIFC2, PSMD6, BRD4, SYNRG, ZNF580, KBTBD12, MAP2K1, SETD4, APOL1, ST14, MAST3, GTF3C5, PRRC2A, HES4, CNOT1, ATXN10, ITGB1BP1, KCNK16, TAX1BP1, PHKB, PEPD,
FGL2, SASH1, FAM24B, MRPS18A, IGSF9, PJA1, XAB2, MACROH2A1, SMARCC1, NDUFA7, BACE2, HERC1, CYP2E1, ARL4C, GPHN, RPRD2, SMAD2, SMC1B, ODAD4, DOCK11, USP19, SFRP5, ZBTB46, SLC22A12, TRIM24,
PGM3, CYP4F2, LIAS, OR5L2, ING5, KL, HSPA12B, OR2A12, CCDC136, HCK, NUP210L, ZGLP1, KIF19, ZBTB17, PXDN, NANS, KIF2A, NHLRC1, DGCR8, VSNL1, SRRT, RBBP8, VEPH1, ABL2, UNC80,
HLA-E, ZFYVE19, MORC4, DEFB123, UCHL5, NR6A1, NINL, TMEM175, TNP1, ZNF358, H6PD, ZMYND19, TSSK3, MAMDC2, MPC1L, TMEM64, REV1, ANKRD7, SLC37A2, BLVRB, ZNF621, CDCA7, CNIH2, EZH1, ANK3,
SOX4, CEBPA, ARHGEF3, RAB10, ATP5MK, COMMD7, HSD17B3, DEFB108B, ISY1-RAB43, DEFB124, TSPYL4, GK3, KAZN, TTI2, PTPN13, MFAP3L, NSRP1, ZNG1E, PHGDH, PSMD7, PLEKHO1, TINAG, EAPP, CDH17, RNF114,
ARHGAP29, BRMS1L, MTCH2, CHD1, PWWP3A, SH3GL1, NOP14, MYSM1, RXYLT1, INSR, PLA2G6, CARS1, SELENOO, ZNF474, STX18, AKT2, MAP3K15, MCAM, TTC5, NFATC3, CD320, SLCO1C1, SERPINB5, TRRAP, SLC27A3,
TTLL4, RINL, TXNDC16, FHIP1B, KCNK17, HSD17B10, PDRG1, WBP11, LATS2, RFXAP, BAG2, CFAP410, SEPSECS, PROSER3, ANKRD28, USP46, IL17RE, GP1BB, KIAA2013, GRSF1, SLC22A15, LTF, LRRC17, TARS2, ZMYND12,
LGALS3BP, SPTBN1, ZNF607, TGM4, ERBB2, NCKAP1L, CYP3A5, VKORC1, TMEM185A, DMWD, TUBB, RAB5C, STARD9, PDGFC, MTHFD2L, LPAR3, RPS16, ADAM10, AREL1, MYL2, RUFY4, ELOC, ASAP1, ACSBG2, PTGFR,
KLRG2, MTMR9, MICAL3, GSTK1, PHF12, PPM1E, OR51S1, PLAAT1, DCP2, FLAD1, REXO5, GBGT1, GUCY1A1, PLEKHJ1, PRKRA, PKD1L3, KLHL4, EXOSC9, NAE1, ITPRIP, TMED10, P2RX7, BCL2L14, TRMT2B, ZNF669,
SLC26A1, TTLL13, FAF2, NIPSNAP1, SETD3, DSG1, PRDM4, USP15, EZR, NOS1AP, GPN3, CZIB, NSMCE3, HSDL2, KRT71, SCML2, GPR18, TUBA1C, ADCY5, COL23A1, NHERF2, DPT, ICAM3, LARS1, OR2A5,
JOSD1, HOXD4, ASPHD1, GNS, TRAPPC2, YWHAZ, GON7, FBXO15, SOX30, SCGN, NTMT1, FBXL7, FRZB, DEPDC5, USP26, TRIM45, CTDSP2, GAPT, ANLN, CC2D2B, LRRC61, PARP3, RELN, BPTF, IKBKB,
COL4A6, ZNF672, SPMIP10, AMMECR1L, ICOSLG, ZNF829, ZNF415, PCDHB8, PPP3CB, ITSN2, CALR3, GRK2, DEDD, SPTSSB, MELTF, TNKS, PRPF39, NACA, COX6B1, ASCC2, FCER1A, GNL3, FAM110A, GXYLT1, ATG9B,
UBXN4, KRTAP21-3, RNF217, GIT2, NSUN6, SLC4A4, RNF128, IRAG1, PRUNE2, RGS9BP, PTPRS, DLG1, TNFSF13B, BPIFB2, TTLL7, MTA3, KLK5, ZPBP2, PUS3, BSND, IFT74, INSRR, IRAG2, PPIG, REC114,
ADAM30, PQBP1, VAMP2, CTSS, SCRN1, PLPP1, TSC22D2, NUSAP1, KANSL1L, DRC9, CCNDBP1, HEATR6, AS3MT, SNX11, EFNB1, IDNK, MRM1, PPT2, STT3B, MYEF2, NNMT, UBC, CC2D2A, TAF1A, MTMR10,
SSBP3, MC2R, BRINP1, GLE1, TRPM8, POMT2, XYLB, MCM3, GAS6, SVEP1, ACADL, SLC27A5, SERPING1, SACK1A, SLC25A22, BCL2L2-PABPN1, LCOR, SCAF1, WDR81, FMO1, SAMD1, ADAMTSL4, ZC4H2, SRSF8, POGLUT1,
NAMPT, RBM33, FNBP1, STRN, TBCD, PIGU, PABPN1L, CSTF2, KCNK10, HMGN1, SLCO3A1, SRP9, TCIRG1, ITFG2, ALDH7A1, MRPL20, CDHR2, TMCO5A, RPL21, TBC1D22B, LAMTOR1, TOE1, RANBP6, DNAAF3, GOLGA8B,
LCA5L, RTP2, MLLT6, PRSS50, AANAT, SLC6A4, AXIN1, NKIRAS2, RPL29, BLVRA, FGFBP2, SGSM2, EXO5, MMS22L, IGFBP4, TAGLN2, CCDC25, NAT14, GPR179, TEK, TPO, CRIPT, CBX5, FBXO17, MRPL13,
RCAN2, PORCN, TMEM132E, USPL1, NAA30, SHCBP1, CAV2, RBM39, ZNF577, TCF25, ASB7, PDE12, TP53INP2, TP53INP1, RILPL1, SEPTIN6, CNTD1, ZNF8, RFX4, SMIM12, GLUL, RPS6KA4, HYCC2, OGFR, SPHK2,
TEX35, PTPRR, SUFU, ITGB4, CDADC1, MICALL1, GC, SPRYD4, THRB, CIAPIN1, SIN3A, MARCOL, RGSL1, ZNF333, KLHL15, CFAP52, GINS2, PMEPA1, SEC16A, CCNB2, ATP6V0B, RAP1B, PSG6, ZNF546, EMC3,
LIPH, EIF4G2, ASXL2, MAN2B2, ZCCHC17, STOML2, GFER, RPP21, TMEM106B, PIK3C2G, PNLIPRP1, SPIN2B, PLBD2, KATNBL1, KLK8, EIF2B5, RABIF, RBMXL3, BNIP3, RNF5, LACTB2, MSX2, OR5V1, FXYD3, RAB3IL1,
SPPL2B, SPC25, XKR9, LAMA5, RAB37, PALS1, CAVIN3, TMSB4Y, MAGEH1, FKBP5, RASSF6, ITGB3, MAGEA9B, NKRF, SMG7, POSTN, RCAN3, OSCAR, MED13, MRPS6, CLN3, METTL5, MICOS10-NBL1, FOXR2, SEPTIN7,
REP15, GPRC6A, FRYL, GUCD1, NOL8, CIRSR, AHI1, IFIT1, SLC39A4, MUCL3, PGGHG, LSMEM1, ACTR2, ZNF92, SKAP2, ATOX1, THUMPD3, CRYL1, ROPN1, SCOC, SPO11, SLK, TP53BP1, TAOK2, RHOF,
LENG8, LMNB1, ZFHX3, SLC22A9, STK39, RNF169, ARAP1, RAB27B, POLR1A, GPS1, INHBE, MBNL3, DHRS2, SULT1A3, GRN, ARF6, H3-5, PLXDC1, ZBTB49, EPRS1, KISS1R, OR4M2B, RALGAPB, P4HB, ZKSCAN8,
HSD17B11, SLC26A4, QARS1, INTS6, CCDC169-SOHLH2, CTNS, CTSK, TRMT10C, PRELID1, LYSMD4, SCO2, PPM1G, ATG4B, NAGK, SLC35H1, NUDT14, ARID2, SERAC1, AQP6, PSMD2, LUZP1, ZNF569, FCRL4, DNAI4, SLC38A7,
PSMC5, PLXNA2, SLC25A4, PCK2, TSR3, CDHR5, CBFA2T3, TGFB1I1, GNA14, ITGA11, MCM7, TSC22D3, WDR24, RPL31, LPP, SYCP3, MGAT4C, DMTF1, APOBEC4, TECR, RC3H2, PLEKHG5, MYORG, CD99L2, RBL2,
GNG11, SEMA3D, USP39, KRT76, ZDHHC18, BBIP1, GARS1, CDIP1, USP47, GLIPR1L2, CUL1, TRIM39, SCD, PLAT, DHX33, DTX2, GNPTAB, WDR1, EML4, CPT1A, FXR2, MITF, ACRV1, PFDN6, TTF1,
TMED1, HSP90AA1, PCLAF, DTWD1, FAM181A, MSH5, DDX11, PPARA, CDAN1, CFAP65, PAN3, FNBP1L, OR5A2, ACACB, NRM, TSPYL2, ZNF766, EZH2, ETAA1, LRRC37B, ENY2, ITCH, USF2, THAP10, EFCAB6,
AGTPBP1, SLC4A7, DBI, STS, SPACA3, DLEC1, IZUMO1, CCNI2, RAB14, FCRL1, EBNA1BP2, GNB1, KIF13A, DDTL, VPS45, ZFAND2B, EMILIN2, PRRC2B, MIURF, C2CD3, SFRP4, RILPL2, SERPINB9, RBM14-RBM4, ABHD15,
CRACR2B, ZNF365, STAU1, CYS1, CD248, NEIL1, FGF22, FLOT2, RBM7, IGF2, SFPQ, CEP290, CLDN5, ATN1, KNTC1, DUS3L, GPR39, CIPC, MGAT4A, OR8J1, GNG12, FABP5, FGFR1, TENT4B, ENOX1,
SSPN, MOK, AMOTL2, IL4R, COBLL1, YIPF1, ODR4, MLH1, TAGLN, GABPB1, ZNF830, SNTA1, DRC2, ADAM28, TYRP1, FBN1, ARHGEF19, RBCK1, CFHR4, GRB14, FBXL5, ZBED8L, RETREG2, LRRC25, SNX6,
PHLDB3, PIWIL2, CYLC1, PFKFB3, DYNC2H1, MEF2B, OPTN, PYROXD2, ACTRT1, ITGB1, CCT8, SLC25A3, CD55, NSD3, DOLK, RNF212, REEP4, ZEB2, DFFB, ZNF213, SLIT3, EEF1B2, HNRNPC, CCDC62, ANXA13,
TSSC4, TPCN2, MINDY3, SMIM8, LRP5, SMARCA5, CEP112, CTRL, WHRN, PERP, CBLL2, ECM1, AMPD3, S100Z, SAA4, DNAH12, TMF1, GAL3ST1, GOLPH3L, PLEKHA4, COLEC11, SOAT2, NUDT10, ENDOV, UFM1,
MDN1, FKBPL, ESPNL, NOB1, DICER1, EIF4H, SHOC1, SLIRP, CA7, DHRS12, TMEM107, RPL30, RPUSD4, SLC36A2, ADAMTS17, PTPRJ, ZKSCAN1, REG1B, BOLA2B, VCAN, SCGB2A2, INSC, SEC11A, IFT88, PRSS38,
MFAP3, DYNC1LI1, SLC41A1, OR51G1, SRSF7, NAB1, HDGFL2, DMAC2, RNF133, DRC11, ITGA4, RNASEH1, CDC7, SEPTIN11, BICRA, GTF2IRD2B, GCN1, RGS1, NDUFAF2, PPP1R3E, TES, PAXX, FRK, FKBP10, AKR1C3,
TOM1L2, ZNF606, ANXA2, FURIN, AZIN1, TMEM131, ASPN, DAW1, CYP7A1, MAPKAPK5, NXF3, PRSS54, HUS1B, CST2, SLC46A3, PCCA, SBF1, PAX1, ITGB5, ZNF776, HNRNPK, ITPR1, SLC13A3, SRD5A3, SSRP1,
GINS4, NECTIN1, TUBG1, ZNF552, TRPS1, DOCK5, PPA1, ACTL7B, NSUN7, CFAP251, CSNK1E, GLOD4, OR13C5, OTULINL, SCTR, ANO9, RSBN1, S100A5, ZNF84, KIF3B, ACOT9, UGP2, TPCN1, SEC23IP, CLDN3,
NETO2, ANGPTL1, MKLN1, INF2, PCDHB16, ARHGAP22, KLF3, CBR1, AP1M1, HCAR3, CLEC4G, PMP22, ZSCAN30, TLK2, DCAF12, NECTIN3, PLAAT3, ZWILCH, DDRGK1, ACKR2, GTF2H1, HES6, OR2M3, DMRT2, PDHA1,
KRR1, SYDE1, ICE1, KATNAL2, BCHE, E2F4, TCEA2, QSOX2, MAST4, AKT1, TFF1, FGF18, RNF19A, IGF2R, VSIG1, DPM2, ACO2, AP3D1, GCHFR, MARVELD3, SLC7A2, UCMA, SLC35A2, PTGES3, ANAPC15,
EMC7, SPANXA2, HMCN2, RNF17, JAML, WDR77, SEC63, GGPS1, FABP7, REG3A, PLCE1, TDRD5, DSG2, COX7A2, GUCY1B1, GGT5, OR8B8, TOMM70, GUSB, AP1S1, MYBBP1A, ACIN1, MYLK, HMBOX1, NOL9,
STX4, PNPO, CPSF7, GH1, APBB2, CETN1, NRROS, STPG3, SLC29A1, CATSPER2, LEMD2, P2RY12, ROGDI, WIPF1, RPS14, MED12, MATCAP2, C4BPA, NEK9, RECQL, CALHM6, CCDC186, GDNF, DGKG, HP1BP3,
ZNF844, COPB1, KCNJ16, WNT3A, VPS53, CWF19L2, TEAD2, RBM17, CYTH1, BEX3, PROKR1, PSTPIP2, KREMEN2, ACLY, NDUFB10, APLP1, C8B, M6PR, EDC4, RNFT2, CPQ, NHEJ1, PARP9, CCNI, KPNA2,
MNMIP1, STOM, GALNT1, QRSL1, ZNF493, LIMCH1, PABPC5, BCAP29, ZNHIT2, FARP2, SUPT20H, PPP2R2B, LYRM9, ZDHHC20, TNFRSF11B, DUSP28, KANSL1, FAM133B, HEATR4, SNAP23, EIF2D, LDHAL6B, RAB3D, RFTN1, ZNHIT3,
TBC1D24, PPP1R2, SPATA7, JAK1, SCPEP1, PPP1R1A, PHLDB2, SRSF10, PGAM4, TSPAN9, SPA17, TOR1A, RALY, ATXN3, EEF1AKMT4, TAF11, TMEM167A, KDM1A, UNKL, STAG2, MMP7, NSFL1C, OGDHL, DOK5, ASB5,
KIF27, FMNL3, WASHC2C, KIF16B, AGPAT3, NUMA1, TRIM25, MAN2A2, FBXL15, RNF146, CLTCL1, TMEM42, GPR160, IL1RN, CDKAL1, JCHAIN, MACO1, CIRBP, APH1A, STN1, GABARAPL1, FCGRT, MMADHC, LIMD1, CCDC9,
RPL22, UGDH, CRK, IGSF10, SLC2A13, TRIM35, ECHS1, ANO6, CCL25, STX17, DSEL, SCG3, WDR7, ARHGAP9, DCP1B, ZBTB7A, MASP2, LPCAT4, LMNA, SSR2, CSNK1D, BTBD6, DEFB118, FBXL19, STEAP4,
SCG2, CALCOCO1, STK11IP, PLEC, TFAP2C, DRC8, BORCS5, RBL1, RELL1, CORO1C, IRF9, MMP15, SLC25A13, MYO9B, OPCML, ZNF169, TMBIM4, SH3GLB1, CASC3, GPD1, LRIF1, NEDD1, BLTP3B, ZBTB20, TLR1,
INHA, CAMK4, CEACAM1, GOLT1A, QPCTL, MED31, BFSP1, TTLL1, SLC33A1, HOXA11, HID1, ANKIB1, SOX13, FLRT3, ITK, OTUD7B, MTHFD1, RNF170, ZNF14, CLDN19, PTPRG, LRRC2, ZNF350, KLRC2, SIRT7,
ALPK3, SMIM1, ZC3H7B, CPA2, RNASEK, PRAG1, HMMR, STARD3NL, NKX3-1, DEFA1, NEMF, ITIH2, CMTM3, DNAJC7, KRT1, ARHGEF26, SH3RF1, NLN, SF3B3, ST8SIA6, FSTL1, GCM1, PABIR1, CD164, LRP12,
LUC7L3, ZNF629, CBX4, QTRT2, H3-4, CFAP221, GDAP2, LRRC55, GALNT11, SIRT5, SHPRH, SHMT2, RPS20, PECR, AGK, USH1C, ZBBX, CAPZB, SCGB1D1, STC1, ZNF846, OTUD5, NPPB, KPNA4, FOXK1,
PBK, TDP2, NLRC4, PILRA, GFPT1, CYP2C9, IKZF2, THUMPD2, GML, RNASEH2B, EDNRA, WDR45B, OR5B2, TRIAP1, LURAP1L, PCP2, FAM187B, RNF39, ZCCHC8, PLEKHA8, SPATS2L, PIK3AP1, MESD, KNSTRN, ITGB3BP,
HJV, PKD2L2, CRYAB, CHAF1A, GLCE, SUPT4H1, PKD2L1, VKORC1L1, COQ2, CXCL11, INPP5K, HTN1, NDUFA5, CNTN4, TDRP, GRID1, RMP64, PTGER1, RRN3, PPP4R3A, MEF2A, C2CD2L, P2RX2, ABCC6, TUBA3E,
TFPT, SAFB2, SMR3B, SLC2A5, CENPS-CORT, SOD2, ALDH9A1, VPS26A, GOLGA2, EIF4G3, APEH, RIGI, USP48, UPB1, PARP10, IFT172, DYNLT1, DEFB129, CDK5RAP2, SEM1, CES2, DIXDC1, MT1E, NEK8, VPS26B,
EPS8L2, CNOT8, PLA2G2F, UBE2Q2, TBC1D16, KHDRBS3, BBOX1, MKRN1, AIF1, SH2B1, PFDN4, CISD1, SRP68, ANP32E, DVL2, KRT6A, RRP7A, PRDM2, NVL, PSMA5, VSIG10, TMEM9B, ATP5MF, KIF26A, DEFA3,
AMOTL1, PPP1R7, RNF216, CLTRN, THY1, COX7C, ZDHHC19, B3GAT3, CRTC1, SNRK, MATR3, MT2A, CMC1, HSD11B1, ADH1C, PPEF1, RDH12, KCNK5, WDR93, ZNF274, YARS1, ZNF280D, USF1, FAM185A, SH3KBP1,
GTF3C1, ADORA2A, DNAJC30, LTBP4, GLRX2, ZNF800, GPR176, GFAP, DCAF15, STEAP3, ENPP1, SRSF6, LCA5, GOLGA3, FANCB, SLU7, LIN7A, DRC1, SLC35F2, TNFRSF10B, MTX1, KLK6, CKAP2L, SCG5, IMPACT,
GPR135, SRGAP2, TMEM135, SETD2, PSME3, ATG13, CTRC, ERLIN1, RCOR3, MNAT1, OAT, PRELID2, CENPA, DEFB106B, LRWD1, PRELP, SLC5A5, PIGO, ZNF550, DAZAP2, PRKAR2B, TAF9, ZBTB21, SNN, DVL3,
CNTRL, GDF3, RNF40, DERL3, SSX2B, TTC1, ZFX, IRX2, RCBTB1, NDUFS5, ATXN7, RORC, UBE2L3, RTTN, CPVL, CARD16, NDRG2, CASR, SLC15A3, PADI4, PRLR, RPP14, PELI2, TLR2, NAPG,
ARFIP1, CNTROB, INTS4, EVPLL, ZBTB48, PIAS2, BCL6, TERB2, PYCARD, SLC2A6, WIPI2, GLYR1, LCN1, C1QTNF6, ZNF329, AZGP1, IDI1, GUCA1ANB-GUCA1A, SLC5A9, ZBTB35, DPH5, CA12, ZRANB1, CDH15, SKIL,
PARP12, OR51E1, DNM1L, HMCES, FCRL3, OCIAD2, DKK3, FAM217B, PDE3B, RNF145, ASCC3, IST1, MKS1, CRCP, PLCL2, MPND, EPCAM, ICMT, RTEL1, NT5C1B-RDH14, KALRN, LYPD4, IGF1, MUC5B, SHISAL2A,
CMYA5, DUSP5, HNRNPUL1, CXCL1, LILRA4, ADH6, VDAC2, MOCS2, MLC1, MB21D2, IAH1, SELENON, FAM163A, SATL1, RPS26, EMSY, YY1AP1, SARDH, CKAP5, CLMN, DRC7, RAG2, NCKIPSD, RRP1B, DCAF1,
VTN, HOXA10, FAH, CORO1B, RAP2A, ANKRD17, RNF20, MSN, CHRNA2, CHPT1, BANF2, OR1C1, GPD2, HOXD8, SGPP1, CHURC1-FNTB, PAXBP1, HAT1, APBB1IP, CRKL, TMCC1, STK33, DDC, RANBP1, PSG3,
DCAKD, PIK3C2B, MRPL24, OCRL, RAB33B, QRICH2, ASB17, TTLL3, TNFRSF10C, ANK2, UBTF, CLEC3B, SLC5A10, SRSF11, GORAB, MYL12A, TGFBR2, BRD3, DDX27, TBL1X, COA8, ADAM17, DHODH, TLR3, ADRA2A,
RAB29, F8A1, PTGER3, LILRB4, OSTC, ANKRD6, PCBP1, F11R, NRN1, TENT5C, CLK4, AZIN2, DPH2, TEKTL1, PSAPL1, OR2AG1, GAMT, SLC25A27, DPY19L2, ANKRD37, TSSK2, KIAA1191, BCAR1, GLIPR1L1, BOP1,
ZC3H15, GNE, PUF60, SIVA1, FBXO9, KRT72, DOCK9, HARS1, FRMD4B, PRXL2A, NT5C3B, MMAA, IFT122, RLN2, RAD51, FPR1, ZNF548, STRA6, PCSK7, SLC44A4, ZBTB8B, KCTD12, MTX2, KCNQ1, CDK17,
ZFYVE9, MBD4, PTCHD1, ATF6, ADM, VAC14, GMCL1, CRYGN, RABGGTA, CD180, VDAC1, RPL38, HHIP, PTGES, ATG10, LENG1, SMOC2, UBA7, GBP4, ADNP2, PSEN2, SCML4, SNTB2, NPIPB3, CYB5A,
LRRC19, EFCAB10, ACSS2, ACSM3, DUOX1, SLC7A11, CASP9, POFUT4, PTPRN2, PKLR, RAD21, GLIS3, ARHGEF39, TMEM161A, CERS3, NR1H3, YBX3, BMP2K, MFSD12, TMEM127, GOLM1, KCNIP1, KDELR2, NENF, MYC,
TMX2, GPNMB, NME5, COL4A5, CS, DRC4, RADIL, MARCHF5, PHTF2, TTLL10, BRCA1, DOCK8, MCF2L2, SGPP2, RALGPS1, VCP, LHX8, CCDC198, ARRDC1, PCDHB11, UGGT2, NUDT16L1, BRF1, COX17, ISG20L2,
CFAP58, LLGL2, PTTG1, ZNF146, USP13, ZNF175, S100A13, HERC6, PRKAR2A, TLN2, ATP6V0A4, ADRB2, DAZ4, CYB5R4, MUSK, SYNPO2, PDLIM4, WDR20, CFI, NPHP3, PLEKHO2, RNASE1, EDRF1, YLPM1, ALG5,
MED8, PODXL, DDHD1, NR0B2, MIS18BP1, CD7, DALRD3, CUL2, CREBZF, ACMSD, TRPM4, APLP2, SFSWAP, CCL22, SPECC1, NIPSNAP3A, SLC60A2, TPM1, IPPK, NEK6, ABCB10, RMI2, SYT8, SIX2, RTL4,
OLFML3, BMP5, CAND1, METTL1, RPS6, TMEM69, SYTL4, CYP4Z1, KDM3A, APOC4, FXR1, NAV2, RNPEPL1, CHDH, ARL6IP5, NANOS1, ZNF510, ATP1B2, TMEM245, LHPP, TAF7, PLSCR2, GMEB2, SORD, TMEM126A
